# GLIS3 (GLIS family zinc finger 3)

Organism: Homo sapiens
Source: ChEA3 tissue library, colon
Content: genes co-expressed with the factor in samples of this tissue

Co-expressed genes (299):
DRAM1, GPR176, KIRREL1, BACE1, FAP, TNFRSF11B, DLC1, PALM2AKAP2, MMP2, LHFPL6, HEG1, HIF1A, LPAR1, IGFBP7, ANTXR1, FSTL1, ADAMTS12, EXT1, FBN1, LAMC1, DCBLD1, DAB2, RASGRF2, WNT5A, DKK3,
PXDN, FGF2, VEGFC, ARID5B, RAI14, COL12A1, CLMP, PCDHGA7, ACVR1, SPARC, ADAMTS2, PEA15, CDH11, CTHRC1, ZMAT3, NID2, FILIP1L, PDCD1LG2, COL5A2, RECK, CHSY3, FRMD6, CALHM5, ATP10D, SGIP1,
PCDHGC5, EHD3, PCDHGA4, IGFBP4, ANXA5, BICC1, ELL2, HS3ST3A1, SGCB, GPR68, STK32B, ITGAV, BMPR2, TIMP2, STOM, STC1, TWIST2, ITGB1, LOXL2, MAP1A, PTPRM, LAYN, GDF6, B3GNT9, AC006116.27,
NAV1, INHBA, GREM1, PAPPA, CCDC80, PRKD1, ITGA11, PCDHGA2, TRAM2, ADGRL2, LOX, LRRC17, UACA, CSGALNACT2, PCDHGA12, EDA2R, TWSG1, SVEP1, F2R, RBMS1, BCAT1, GABARAPL1, MRAS, CALU, ALDH1L2,
FN1, MMP3, MEDAG, GLT8D2, LTBP2, TPM4, CCN2, RUSC2, IGFBP5, PDE1C, CRIM1, FIBIN, PCDHGA11, SH3RF3, NTM, IL11, CEP170, RBMS2, PXDC1, CHL1, EPHA5, DGKI, RTL8B, IL6ST, PCDHGB3,
LTBP1, BNC1, COL6A3, PRRX1, FAM167A, SH3PXD2B, RND3, PLPP4, VGLL3, ADAMTS5, PTGFR, COL1A2, FBN2, TFPI2, ABLIM3, IGFBP3, SCN9A, SERPINE2, WWC2, COL1A1, PCDHGB5, NRG1, PHACTR2, HMCN1, FST,
CDR1, SASH1, BMERB1, COLEC10, CLIC4, KRTAP1-5, ALCAM, ITPRIPL2, RIMS1, IL1R1, LAMB1, PDGFRA, CDYL2, NDST1, CREB3L2, COL7A1, CDH2, CD248, RAB3B, C1orf198, ANGPTL2, NRP1, MMP14, SEPTIN11, ELK3,
PRICKLE1, BGN, AKT3, KIAA1549L, ITGB1P1, PKD2, OSMR, TMEM158, SAMD4A, VCAN, ADAM12, SYDE1, CDK14, NALCN, RSU1, ZHX3, COL8A1, SPOCK1, LEPROT, ACTC1, PCDHGB2, FNDC4, WI2-1896O14.1, CHN1, PCDHGA9,
P3H2, PPP1R3C, EHD2, PCDHGB4, INSYN2B, TMTC1, PDGFC, ACSL4, GLI2, ANKRD50, MPDZ, ZNF532, ADAMTS9, PDPN, GJA1, ALPK2, EFEMP2, FAM20C, FBLN5, CDC42EP3, SNAI2, GPX8, C8orf48, DEGS1, CKAP4,
RAB11FIP5, ROCK1, TIMP3, MFGE8, COL5A1, CLIP3, CNRIP1, PRICKLE2, RIPOR3, RTL3, EVA1A, TNFAIP1, SRPX2, DIO2, CD44, GASK1B, NEK7, MRC2, SYNC, OLFM1, THBS2, CTTNBP2NL, FKBP9, PTPRK, CCDC71L,
CCPG1, FOXL1, PCDHGB7, TSPYL5, ARHGAP21, PARVA, GNB4, ITGBL1, PLS3, LRRC32, ANGPT1, FAM114A1, IL13RA2, ATF7, COPZ2, DDIT4L, PCDH18, ASAP1, ADGRA2, MAP1B, LAMA4, MASP1, SPHK1, TNFAIP6, FLT1,
TRAM1, ARSJ, RPL23AP81, CSF3, MDFIC, TTC28, SNCAIP, AC108938.5, RDH10, TMEM200C, OGFRL1, AK5, BMPER, SHISAL1, CNN3, RP11-309L24.6, ZNF804A, KRT34, PCDHGC3, FGF7, KLF7, SPOCD1, EPAS1, RAPH1
